GO0051930 regulation of sensory perception of pain
Rattus norvegicus, miEAA, miRWalk GO mature

microRNAs (2):
rno-miR-214-3p, rno-miR-132-3p
